GO term: histone methyltransferase complex
Species: Arabidopsis thaliana
Database: Gene Ontology annotations
Description: A multimeric complex that is able to catalyze the addition of methyl groups to histone proteins.
Identifier: GO:0035097
Parent terms: is a methyltransferase complex; is a nuclear protein-containing complex; part of nucleoplasm
Child terms with annotated genes: ESC/E(Z) complex (9); MLL1/2 complex (3); Set1C/COMPASS complex (14)
Aspect: cellular component
Evidence codes: IEA electronic annotation

Genes annotated directly (2):
- WDR5a (Transducin/WD40 repeat-like superfamily protein): part of, IEA
- WDR5b (Transducin/WD40 repeat-like superfamily protein): part of, IEA

Further genes annotated to more specific terms (24):
- AT1G09060 (JmjC domain protein JMJ24)
- AT1G11950 (Transcription factor jumonji (jmjC) domain-containing protein)
- AT1G60700 (SMAD/FHA domain-containing protein)
- AT1G75530 (Forkhead-associated (FHA) domain-containing protein)
- AT3G05430 (Tudor/PWWP/MBT superfamily protein)
- AT3G09670 (Tudor/PWWP/MBT superfamily protein)
- AT3G27860 (Tudor/PWWP/MBT superfamily protein)
- AT3G63270 (nuclease)
- AT5G02950 (Tudor/PWWP/MBT superfamily protein)
- AT5G14530 (Transducin/WD40 repeat-like superfamily protein)
- AT5G27650 (Tudor/PWWP/MBT superfamily protein)
- AT5G40340 (Tudor/PWWP/MBT superfamily protein)
- ATX1
- ATX2 (trithorax-like protein 2)
- B160 (protein B160)
- emb1967 (Forkhead-associated (FHA) domain-containing protein)
- FVE (Transducin family protein / WD-40 repeat family protein)
- NFC5 (nucleosome/chromatin assembly factor group C5)
- RBL
- SDG14 (SET domain protein 14)
- SDG16 (SET domain protein 16)
- SDG25 (SET domain protein 25)
- SDG29 (SET domain group 29)
- TRO (TRAUCO)
